Organism: Homo sapiens
Source: ENCORI (starBase), predicted sites supported by Argonaute CLIP-seq

Targets (236):
SLC22A23, ZFYVE26, EXTL3, UNC13A, CABLES2, SOX12, ATP9A, ALPK3, CYB5R3, KIF26A, TPM3, LPGAT1, SLC39A13, YPEL3, PCDHGB6, AGAP3, KPNB1, PDCD11, ZNF621, DBNDD2, HSPG2, RCC2, RPS6KB2, BTBD2, HELZ2,
STK4, AHRR, JUP, MAPK1, PSME3, TRAPPC14, CCDC117, ANKRD13B, TSPYL1, NDUFA8, FCHSD2, PIM3, MORF4L2, ATXN2, POLR1D, ANKS6, FOXQ1, ANKRD52, NCOR2, CAVIN3, SOCS5, APLN, NCS1, TPP1, RER1,
STK35, MINK1, NDRG4, PCDHGA6, PRELID3B, CRIP2, CLSTN1, CDC42BPA, JRK, PCDHGA3, YAP1, CARD10, LTBP4, CBFA2T3, DNAJC5, STXBP1, PCDHGA11, NFIB, PITPNM2, IP6K1, CMIP, PRDX2, DIRAS1, SCAMP3, POM121C,
ZMIZ2, GRK6, ATG4D, IP6K2, BTBD7, ATP13A3, NF2, TSN, P2RY11, ANKRD11, PLEKHG5, GNG7, ZC3HAV1, CDKN2A, HDLBP, TMEM127, POM121, PCDHGA12, CCDC124, TMEM250, TMEM43, ZBTB7A, DHFR, PCDHGC4, LRFN1,
EEF2, TK1, GATA4, FOXK2, CAVIN1, PCDHGA8, NUB1, BAX, SCAMP4, C8orf82, ASPNAT, CEP170B, PCDHGA10, DHCR7, FLNB, PDCD6-AHRR, TBC1D13, TNFRSF10B, NFIX, ZNF512B, IMP3, DUS1L, PLXND1, DMPK, PCDHGA5,
LGI3, BLCAP, EVL, MYO1C, CDH11, RNF144B, DEDD, LGALS3BP, NOTCH1, ZFPM1, PDIA4, BCL2L11, CD34, CACNA1H, PCDHGA1, THEM6, TBC1D20, ALKBH5, KIAA1549, TMED10, MOSPD2, SMG1, PCDHGB3, GPX4, CENPN,
RCC1, SHISA5, LMNB2, UNC5B, ZNF580, SKI, NUCB1, LASP1, MXD1, EPHB2, KXD1, KIAA0930, KIF5C, GPRIN1, NES, PCDHGB7, SEC61A1, PHF5A, LRCH4, PPIL1, IGF1R, PTPRJ, TGIF2, PCDHGA2, FLRT3,
PTPRN, SELENOW, RFLNB, AKAP13, CAPNS1, PCDHGB2, CDC25B, PCDHGA9, SHANK3, PCDHGB4, TTLL12, DNAJB12, GNAI2, ZNF395, MAEA, PDPN, RREB1, RIMS4, KLHL21, KLF16, MGLL, SYS1-DBNDD2, PKD2, FAM234A, TRIM8,
STK24, ATP2B4, PCDHGC3, AKT1S1, STMN2, GOLM2, COX15, PCDHGA7, MAFK, PTK2B, NSD2, ECEL1, MDK, SPCS3, PCDHGC5, PCDHGB5, NLGN2, JAM3, CPLX1, CAMTA2, GNE, CEND1, BARHL1, MTMR12, HSPA12B,
FJX1, NMNAT2, FSCN1, MGRN1, MAF, NUP188, ATXN2L, PCDHGA4, CELSR2, PCDHGB1, ASB1

microRNA: hsa-miR-585-3p
